inositol phosphate metabolism
Homo sapiens, Harmonizome dataset KEGG Pathways

The chemical reactions and pathways involving inositol phosphate, 1,2,3,4,5,6-cyclohexanehexol, with one or more phosphate groups attached. (Gene Ontology, GO_0043647)

Link: http://www.genome.jp/kegg/pathway/hsa/hsa00562.html
Set type: pathway
Association: protein-pathway associations from curated pathways
Measurement: association by literature curation

Genes (46):
IMPA2, PLCB2, PTPMT1, MINPP1, IMPA1, PLCD4, ITPKA, ITPK1, INPPL1, PLCB1, ISYNA1, PIP4K2C, SYNJ2, PLCZ1, PLCD3, PIK3CG, OCRL, PLCB3, INPP5A, PLCD1, PIK3C3, FN3K, INPP5E, PI4KB, ITPKB,
PIK3CD, PLCE1, INPP5B, INPP1, PIP5K1B, PLCB4, PIK3CB, INPP4A, PIK3CA, PIP5K1C, PLCG2, MIOX, PTEN, PLCG1, PIP5K1A, PIP4K2A, IPMK, SYNJ1, PI4KA, PIP4K2B, INPP4B
